detection of stimulus involved in sensory perception
Sus scrofa, Gene Ontology annotations

The series of events involved in sensory perception in which a sensory stimulus is received and converted into a molecular signal.

Identifier: GO:0050906
Synonyms: sensory detection of stimulus; sensory perception, sensory transduction of stimulus; sensory perception, stimulus detection; sensory transduction
Parent terms: is a detection of stimulus; part of sensory perception
Child terms with annotated genes: detection of chemical stimulus involved in sensory perception (1475); detection of temperature stimulus involved in sensory perception (6); detection of light stimulus involved in sensory perception (10); detection of mechanical stimulus involved in sensory perception (14)
Aspect: biological process
Further genes annotated only to more specific terms: 1502
Evidence codes: IEA electronic annotation

Genes annotated directly (1):
- PPEF1 (protein phosphatase with EF-hand domain 1): involved in, IEA
